Compound: PD090629
Species: Homo sapiens
Database: Probes & Drugs

Targets (4):
- OPRD1 (opioid receptor delta 1): cellular pActivity 5.74
- OPRM1 (opioid receptor mu 1): cellular pActivity 7.21
- OPRK1 (opioid receptor kappa 1): cellular pActivity 7.19
- OPRL1 (opioid related nociceptin receptor 1): cellular pActivity 9.3
